Organism: Arabidopsis thaliana
Source: Gene Ontology annotations
Aspect: molecular function
Evidence codes: IBA biological aspect of ancestor; IDA direct assay; IEA electronic annotation

Genes annotated directly (1):
- GLY3 (glyoxalase II 3): enables, IDA PMID:22786886; IEA; IBA

GO term: sulfur dioxygenase activity
Catalysis of the reaction: S-sulfanylglutathione + O2 + H2O = sulfite + glutathione + 2 H+.
Identifier: GO:0050313
Synonyms: sulphur dioxygenase activity
Parent terms: is a oxidoreductase activity, acting on single donors with incorporation of molecular oxygen, incorporation of two atoms of oxygen
